TAF1_MCF-7_hg19_1 (part 1 of 2)
Homo sapiens, Harmonizome dataset ENCODE Transcription Factor Binding Site Profiles

Set type: transcription factor binding site profile
Association: gene-transcription factor binding site profile associations by binding of transcription factor near transcription start site of gene in cell line
Measurement: transcription factor DNA-binding by ChIP-seq

Genes (3659):
AAGAB, AAMDC, AAR2, AARS2, ABCB7, ABCD1, ABCD4, ABHD11, ABHD12, ABHD17B, ABHD18, ABHD3, ABI1, ABRAXAS2, ABTB2, ACAD10, ACADSB, ACAP2, ACBD3, ACBD5, ACBD6, ACIN1, ACKR3, ACO2, ACOT7,
ACOT8, ACOX1, ACP1, ACSL3, ACTB, ACTG1, ACTL6A, ACTN1, ACTN4, ACTR1B, ACTR2, ACTR3, ACTR8, ACVR1, ACVR2B, ACYP2, ADAM17, ADCK2, ADCK5, ADGRV1, ADH5, ADHFE1, ADIPOR2, ADISSP, ADNP,
ADPGK, ADPRM, ADRM1, ADSL, ADSS2, AEBP2, AFF4, AFG2B, AFG3L2, AFMID, AGA, AGAP3, AGGF1, AGK, AGO3, AGPAT4, AHCTF1, AHCYL2, AHI1, AHI1-DT, AHR, AJUBA, AKAP10, AKAP13, AKAP8L,
AKAP9, AKIRIN1, AKIRIN2, AKR1A1, AKR7A2, ALDH16A1, ALDH3A2, ALDH7A1, ALDOA, ALG1, ALG13, ALG2, ALG3, ALG5, ALG8, ALKBH1, ALMS1, AMACR, AMD1, AMIGO2, AMOTL2, AMZ2P1, ANAPC1, ANAPC16, ANAPC2,
ANAPC5, ANAPC7, ANKFY1, ANKHD1, ANKHD1-EIF4EBP3, ANKLE2, ANKMY2, ANKRA2, ANKRD11, ANKRD13A, ANKRD13C, ANKRD13C-DT, ANKRD16, ANKRD17, ANKRD18A, ANKRD40, ANKRD46, ANKRD50, ANKZF1, ANO6, ANP32A, ANP32B, ANP32E, ANXA4, ANXA5,
AOPEP, AP1AR, AP1G1, AP3S1, AP3S2, AP4M1, AP4S1, AP5M1, AP5S1, AP5Z1, APBB2, APC, APEX2, API5, APIP, APLP2, APMAP, APOLD1, APOM, APP, APRT, AQR, ARF1, ARF6, ARFGAP2,
ARFGEF1, ARFRP1, ARGLU1, ARHGAP1, ARHGAP12, ARHGDIA, ARHGEF12, ARHGEF17, ARHGEF18, ARID1A, ARID2, ARID4B, ARIH1, ARK2N, ARL14EP, ARL15, ARL3, ARL4A, ARL6IP1, ARL6IP4, ARL6IP6, ARPC1A, ARPC2, ARPC5L, ARRDC1,
ARRDC3, ARSD, ARV1, ASB16-AS1, ASB6, ASCC1, ASCC2, ASCC3, ASF1A, ASF1B, ASH1L, ASH2L, ASL, ASNS, ASXL2, ATAD2, ATAD2B, ATE1, ATF1, ATF4, ATF5, ATF7IP2, ATG12, ATG16L2, ATG2A,
ATG2B, ATG4D, ATG9A, ATIC, ATL2, ATP11A, ATP11B, ATP1B1, ATP1B3, ATP23, ATP2A2, ATP5F1B, ATP5IF1, ATP5MC2, ATP5MF, ATP5MF-PTCD1, ATP5MG, ATP5PD, ATP6AP1, ATP6V0C, ATP6V1B2, ATP6V1C1, ATP6V1G1, ATP6V1H, ATP8A1,
ATP8B1, ATP9A, ATR, ATRAID, ATRIP, ATRX, ATXN1, ATXN2, ATXN2L, ATXN7L2, AUNIP, AUP1, AURKAIP1, AURKB, AZIN1, B3GALT6, B3GNT2, B4GALT3, B4GALT4, B4GALT7, BACC1, BAG1, BAG3, BAGE, BAGE2,
BAGE3, BAGE4, BAGE5, BAIAP2, BAMBI, BANF1, BARD1, BASP1, BASP1-AS1, BAX, BAZ1A, BAZ1B, BAZ2B, BBS1, BBS4, BBX, BCAP29, BCAP31, BCAT2, BCDIN3D, BCKDHB, BCL2L11, BCL2L13, BCL6, BCLAF1,
BDNF-AS, BEX2, BEX4, BFAR, BHLHE40, BICD1, BICRA, BIRC6, BLM, BLOC1S6, BLTP3B, BMI1, BMPR2, BMS1, BMS1P4, BOD1L1, BOP1, BORCS5, BORCS8, BORCS8-MEF2B, BPGM, BPNT2, BPTF, BRAP, BRCC3,
BRIX1, BRK1, BRMS1L, BRWD1, BRWD1-AS1, BSG, BTAF1, BTBD10, BTBD7, BTF3, BTG1, BTG2, BUB3, BUD13, BUD23, BUD31, BZW1, BZW2, C10orf95, C11orf24, C11ORF48, C11orf58, C11orf68, C14orf119, C14orf132,
C15orf40, C15orf61, C19orf33, C19orf48P, C1GALT1, C1GALT1C1, C1orf122, C1orf35, C1orf50, C1orf53, C1orf56, C21orf58, C21orf91, C22orf39, C2CD4D, C2orf42, C2orf76, C3orf38, C5orf24, C5orf34, C6orf141, C6orf62, C8orf33, C8orf76, C9orf163,
C9orf78, C9orf85, CA12, CA5BP1, CA8, CAAP1, CAB39L, CABYR, CACYBP, CAD, CADM1, CAGE1, CALCR, CALM1, CALM2, CALM3, CALR, CAMTA2, CAND1, CANX, CAP1, CAPN15, CAPNS1, CAPRIN1, CAPZA1,
CAPZA2, CARD8, CARD8-AS1, CARMIL1, CASC2, CASC3, CASD1, CASP3, CBFB, CBX3, CBX4, CBX5, CCAR1, CCDC121, CCDC137, CCDC14, CCDC142, CCDC148, CCDC15, CCDC170, CCDC43, CCDC51, CCDC6, CCDC7, CCDC77,
CCDC85B, CCM2, CCNC, CCND1, CCND3, CCNE2, CCNG1, CCNI, CCNJ, CCNK, CCNL1, CCNL2, CCNT2, CCSER1, CCT2, CCT4, CCT6A, CCT6A2P, CCT6A3P, CCT6B, CCT7, CD164, CD2AP, CD2BP2, CD46,
CD55, CD59, CD9, CDC25B, CDC37, CDC37L1, CDC42BPA, CDC42EP4, CDC42SE1, CDC50B, CDC73, CDCA4, CDH1, CDK10, CDK13, CDK16, CDK19, CDK7, CDK8, CDKN1B, CDKN3, CDNF, CDPF1, CDR2L, CDT1,
CDV3, CEBPD, CEBPG, CEBPZ, CEMIP2, CENPC, CENPK, CENPN, CENPP, CEP104, CEP192, CEP20, CEP250, CEP350, CEP55, CEP57L1, CEP95, CEPT1, CETN3, CFAP119, CFAP20, CFAP298, CFAP410, CFL1, CFLAR,
CGGBP1, CHCHD1, CHCHD2, CHCHD5, CHCHD7, CHD4, CHEK1, CHERP, CHIC2, CHKA, CHMP1A, CHMP1B, CHMP2B, CHMP4A, CHMP4B, CHMP5, CHP1, CHRAC1, CHSY1, CHTOP, CIAO3, CIAPIN1, CIP2A, CISH, CITED2,
CITED4, CKAP2, CKLF, CKLF-CMTM1, CKS2, CLCN2, CLCN3, CLDN3, CLDN4, CLDN7, CLIC4, CLK1, CLN5, CLNS1A, CLOCK, CLPTM1, CLSPN, CLTA, CLTC, CMC1, CMC2, CMC4, CMTR2, CNBP, CNKSR3,
CNNM3, CNOT11, CNOT6, CNOT7, CNOT8, CNPPD1, CNPY4, CNST, COA1, COA4, COA5, COA6, COBLL1, COG4, COG8, COMMD1, COMMD10, COMMD3, COMMD3-BMI1, COMMD6, COMT, COP1, COPA, COPB1, COPE,
COPS4, COPS5, COPS6, COPS7A, COPS9, COPZ1, COQ10B, COQ4, COQ5, COQ6, COQ8A, COQ9, CORO1C, COX10, COX15, COX18, COX19, COX20, COX4I1, COX5A, COX5B, COX6B1, COX6C, COX7A2, CPEB2,
CPEB4, CPNE1, CPNE3, CPPED1, CPSF1, CPSF2, CPSF6, CPSF7, CRAT, CRBN, CREB1, CREB3L4, CREBZF, CREM, CRIPT, CRISPLD2, CRKL, CRLS1, CRNDE, CROT, CRY2, CRYZL1, CSE1L, CSKMT, CSNK1A1,
CSNK1D, CSNK1G3, CSNK2A1, CSRNP2, CST3, CSTB, CTBP2, CTCF, CTDSP2, CTDSPL2, CTNNA1, CTNNB1, CTNS, CTPS2, CTR9, CTSA, CUL1, CUL7, CUTC, CWC15, CXCR4, CXXC5, CYB561A3, CYB5D2, CYBC1,
CYC1, CYCS, CYP20A1, CYP51A1, CYREN, CZIB, DAAM1, DALRD3, DANCR, DAP3, DAZAP2, DBF4, DBI, DBIL5P, DBR1, DBT, DCAF10, DCAF12, DCAF15, DCAF17, DCAF4, DCAF5, DCAF6, DCAF8, DCAKD,
DCBLD2, DCP1A, DCP2, DCPH1, DCPS, DDB1, DDHD2, DDI2, DDIT3, DDIT4, DDOST, DDX1, DDX17, DDX20, DDX23, DDX28, DDX31, DDX39B, DDX3X, DDX46, DDX49, DDX5, DDX50, DDX54, DDX55,
DDX59, DDX6, DEAF1, DECR2, DEF8, DENND10, DENND10P1, DENND4A, DENR, DEPTOR, DFFB, DGAT1, DGCR2, DGCR6L, DGCR8, DHFR, DHODH, DHPS, DHRS4, DHRS4-AS1, DHTKD1, DHX15, DHX29, DHX36, DIABLO,
DIDO1, DIPK2A, DISP3, DKC1, DKK1, DLEU2, DLL4, DLX3, DMAC2L, DMTF1, DMXL1, DNAAF2, DNAAF5, DNAI1, DNAJA1, DNAJA2, DNAJA3, DNAJB6, DNAJB9, DNAJC11, DNAJC14, DNAJC15, DNAJC17, DNAJC19, DNAJC21,
DNAJC25, DNAJC25-GNG10, DNAJC3, DNAJC30, DNAJC7, DNAJC8, DNAJC9, DNAJC9-AS1, DNASE1L1, DNASE2, DNM1L, DNTTIP2, DOHH, DOLK, DORIP1, DOT1L, DPH5, DPM1, DPM2, DPY19L3, DPY19L4, DPY30, DRAM2, DRAP1, DRC10,
DRC8, DRG1, DRG2, DSCAM-AS1, DSCC1, DSE, DSP, DSTN, DSTYK, DTD2, DTWD1, DTYMK, DUS2, DUSP1, DUSP11, DUSP28, DUSP5, DUSP6, DUT, DYNC1H1, DYNC1LI1, DYNC2I2, DYNLL1, DYNLRB1, DYNLT2,
DYNLT2B, DYRK2, DZIP3, E2F3, E2F6, E4F1, EAF2, EAPP, ECD, ECE1, ECE2, ECHS1, ECI1, EDF1, EDRF1, EED, EEF1A1, EEF1AKMT2, EEF1D, EEF1G, EEF2, EEIG1, EFCAB11, EFNB1, EFNB2,
EGLN3, EHD1, EHD4, EIF1AD, EIF2A, EIF2AK1, EIF2AK3, EIF2B1, EIF2B4, EIF2B5, EIF2D, EIF2S2, EIF3A, EIF3G, EIF3J, EIF3L, EIF3M, EIF4A1, EIF4A2, EIF4A3, EIF4B, EIF4E2, EIF4EBP2, EIF4G1, EIF4G2,
EIF4H, EIF5, EIF5A2, EIPR1, ELAC2, ELF3, ELK4, ELL, ELMOD3, ELOA, ELOB, ELP2, ELP3, ELP4, EMC2, EMC4, EMC6, EMC7, EMC8, EMC9, EMD, EME1, EME2, EMP2, EMSY,
ENC1, ENDOD1, ENDOG, ENKUR, ENO1, ENO1-AS1, ENOPH1, ENTPD3-AS1, ENTR1, ENTREP1, EP300, EPB41L4A-AS1, EPB41L5, EPC1, EPCAM, EPCIP-AS1, EPHA4, EPHA7, EPHB3, EPHX1, EPM2A, EPM2AIP1, EPN3, EPRS1, ERAP1,
ERCC6L2, ERCC6L2-AS1, ERG28, ERH, ERI2, ERMARD, ERN1, ERP29, ERRFI1, ERV3-1, ESD, ESRP1, ESRP2, ETAA1, ETF1, ETFA, ETNK1, ETS2, EWSR1, EXD1, EXD3, EXO5, EXOC3, EXOC3-AS1, EXOC4,
EXOC5, EXOC8, EXOSC10, EXOSC2, EXOSC3, EXOSC4, EXOSC6, EXOSC8, EXT1, EXTL3, EZH2, EZR, F11R, F2RL1, FAAH, FAAP100, FADD, FAF1, FAF2, FAM120A, FAM133B, FAM149B1, FAM161B, FAM168B, FAM177A1,
FAM201A, FAM204A, FAM216A, FAM219A, FAM222A, FAM222B, FAM227B, FAM32A, FAM3C, FAM43A, FAM53C, FAM86C1P, FAM8A1, FAM91A1, FANCA, FANCC, FANCF, FANCL, FANCM, FARSA, FASN, FASTK, FASTKD2, FASTKD4, FAU,
FBH1, FBL, FBXL15, FBXL17, FBXL6, FBXL8, FBXO11, FBXO21, FBXO22, FBXO28, FBXO30, FBXO31, FBXO33, FBXO36, FBXO42, FBXO45, FBXO7, FBXW4, FCHO2, FDXR, FEM1A, FEM1B, FEM1C, FEN1, FERMT2,
FGFR1OP2, FH, FIGNL1, FIRRM, FIZ1, FKBP15, FKBP2, FKBP3, FKBP4, FLJ37035, FLJ42351, FLJ44511, FLNB, FLYWCH2, FMC1, FNBP1, FNBP1L, FNBP4, FNDC3B, FNIP1, FNTA, FOS, FOSL2, FOXA1, FOXA3,
FOXC1, FOXJ3, FOXO3, FOXRED2, FRA10AC1, FRG1, FRG1BP, FRMD6-AS1, FRS2, FSAF1, FTH1, FTL, FUS, FUT8, FYRD1, FZD5, FZD8, G2E3, G3BP1, G6PC3, GABPB1, GABPB1-IT1, GABPB2, GADD45A, GADD45B,
GADD45GIP1, GALNS, GALNT10, GALNT3, GAN, GANAB, GAPDH, GAR1, GARRE1, GARS1, GART, GAS5, GATA3, GATAD1, GATD3, GBA1, GBX2, GCC1, GCFC2, GCH1, GCN1, GDF15, GDI1, GDI2, GEMIN4,
GEMIN7, GET4, GFM2, GFPT1, GFRA1, GGA3, GGCX, GGNBP2, GGPS1, GID8, GINS1, GINS2, GK5, GLCCI1, GLCE, GLE1, GLG1, GLMN, GLOD4, GLRX2, GLRX3, GLS, GLTPD2, GLUL, GLYR1,
GMCL1, GMEB2, GMFB, GMPS, GNA13, GNAI2, GNAI3, GNB1, GNB1L, GNB2, GNG3, GNPAT, GNPDA1, GNRHR2, GOLGA3, GOLGA4, GOLPH3, GON7, GORAB, GORASP1, GOSR1, GPATCH3, GPATCH8, GPBP1, GPD2,
GPER1, GPKOW, GPN1, GPN3, GPR107, GPR137C, GPRC5A, GPRC5C, GPX4, GRHL2, GRIPAP1, GRPEL1, GRPEL2, GRSF1, GSE1, GSK3B, GSPT1, GSS, GSTCD, GSTK1, GSTO1, GSTT1, GTF2A1, GTF2A2, GTF2B,
GTF2H3, GTF2I, GTF3C2, GTF3C3, GTF3C4, GTF3C5, GTF3C6, GTPBP4, GUSB, GXYLT1, GYS1, H1-0, H1-10, H1-10-AS1, H1-2, H1-4, H1-5, H2AC11, H2AC12, H2AC13, H2AC14, H2AC15, H2AC17, H2AC20, H2AC21,
H2AC25, H2AC4, H2AC6, H2AC7, H2AC8, H2AJ, H2AX, H2AZ1, H2BC10, H2BC11, H2BC12, H2BC13, H2BC14, H2BC15, H2BC17, H2BC21, H2BC26, H2BC4, H2BC5, H2BC6, H2BC7, H2BC8, H2BC9, H3-3A, H3-3B,
H3C1, H3C10, H3C11, H3C12, H3C2, H3C4, H3C7, H3C8, H3P6, H4C1, H4C13, H4C16, H4C3, H4C4, H4C5, H4C6, H4C8, HACD2, HADHA, HADHB, HAP1, HAPSTR1, HARS1, HARS2, HAUS3,
HAUS8, HBS1L, HCFC1, HCG11, HDAC2, HDDC3, HDGF, HDHD3, HDLBP, HEATR5A, HEBP1, HECTD1, HECTD2, HECTD4, HELQ, HELZ, HELZ2, HENMT1, HERC1, HERPUD1, HERPUD2, HES1, HEXA, HEXA-AS1, HEXIM1,
HEXIM2, HIF1A, HIGD2A, HIGD2B, HILPDA, HINT1, HIRA, HIRIP3, HJURP, HMBOX1, HMGB1, HMGB3, HMGCL, HMGCS1, HMGXB3, HMGXB4, HMOX2, HNRNPA0, HNRNPA1, HNRNPA1L2, HNRNPA1P10, HNRNPA2B1, HNRNPA3, HNRNPAB, HNRNPC,
HNRNPD, HNRNPDL, HNRNPF, HNRNPH1, HNRNPH3, HNRNPK, HNRNPL, HNRNPLL, HNRNPM, HNRNPR, HNRNPU, HNRNPUL1, HNRNPUL2, HNRNPUL2-BSCL2, HOMER1, HPD, HS2ST1, HS3ST3B1, HS6ST1, HSF1, HSP90AA1, HSP90AB1, HSPA14, HSPA1L, HSPA2,
HSPA4, HSPA5, HSPA9, HSPB1, HSPB8, HSPD1, HSPE1, HSPE1-MOB4, HTR7P1, HTRA2, HTT, HTT-AS, HUS1, HUWE1, HYCC1, IAH1, IARS1, ICE2, ID1, ID2, ID3, IDE, IDH2, IDH3A, IDH3B,
IDI1, IDNK, IER2, IER3, IER5, IER5L, IFNGR1, IFT122, IFT46, IFT74, IGF1R, IGHMBP2, IKZF5, IL17RA, IL17RC, IL4I1, ILK, IMMP1L, IMP3, IMPACT, IMPDH2, INAFM1, ING3, ING5, INKA2,
INO80C, INO80D, INO80E, INSIG1, INTS12, INTS13, INTS14, INTS15, INTS3, INTS5, INTS6, INTS8, INTS9, IPO13, IPO4, IPO9, IQCB1, IQCH, IQGAP1, IRAG1-AS1, IRF1, IRF2BP2, IRF2BPL, IRS1, IRS2,
IRX2, IRX2-DT, IRX3, IRX5, ISCA1, IST1, ISY1, ISY1-RAB43, ITFG1, ITGA3, ITGAV, ITPK1, ITPR1, ITPR2, ITPRID2, ITSN1, IVD, IVNS1ABP, JAGN1, JAK2, JARID2, JMJD1C, JMJD6, JMJD7, JMJD7-PLA2G4B,
JMY, JUN, JUNB, JUND, JUP, KANSL2, KARS1, KAT6A, KAT7, KAT8, KBTBD2, KBTBD4, KCNQ1OT1, KCTD10, KCTD11, KCTD2, KCTD5, KDM1A, KDM1B, KDM2A, KDM3A, KDM4D, KDM5A, KDM5B, KDM5C,
KDM6A, KEAP1, KHDRBS1, KIAA0753, KIAA0825, KIAA2013, KIDINS220, KIF1B, KIF20B, KIF21A, KIF22, KIF27, KIF5B, KIFBP, KITLG, KLF1, KLF10, KLF4, KLF5, KLF6, KLF7, KLHDC2, KLHDC4, KLHL11, KLHL15,
KLHL25, KLHL27, KLLN, KMT2E, KMT5B, KNTC1, KPNA2, KPNA5, KPNB1, KRABD4, KRABD5, KRCC1, KRI1, KRR1, KRT18, KRT19, KRT8, L2HGDH, LACTB2, LAGE3, LAMP2, LAMTOR5, LANCL2, LAP3, LAPTM4A,
LAPTM4B, LARGE1, LARP1B, LASP1, LATS1, LDHA, LDLR, LEMD2, LEMD3, LENG1, LENG8, LEO1, LETM1, LETMD1, LGALS3, LGMN, LHX1, LIAS, LIN7A, LIN7C, LIN9, LINC00235, LINC00273, LINC00471, LINC00612,
LINC01011, LINC01465, LINC01547, LINC02913, LITAF, LLGL2, LLPH, LMF2, LMNA, LMNB1, LMNB2, LMTK2, LMX1B, LNPEP, LNPK, LNX2, LOC100128164, LOC100128398, LOC100129361, LOC100129917, LOC100130950, LOC100131691, LOC100132111, LOC100132356, LOC100268168,
LOC100287015, LOC100288069, LOC100288181, LOC100288846, LOC100289230, LOC100289361, LOC100289495, LOC100289511, LOC100499489, LOC100506023, LOC100507053, LOC100507217, LOC100507373, LOC100507501, LOC100507557, LOC100507634, LOC100630918, LOC113230, LOC143666, LOC145783, LOC148413, LOC148709, LOC150776, LOC256880, LOC257396,
LOC284080, LOC339874, LOC440600, LOC644656, LOC648987, LOC652276, LOC728613, LOC81691, LOC93622, LOH12CR2, LONP2, LONRF2, LRATD2, LRBA, LRCH3, LRP11, LRP6, LRR1, LRRC1, LRRC28, LRRC37A3, LRRC41, LRRC47, LRRC58, LRRFIP2,
LRSAM1, LSM10, LSM14A, LSM14B, LSM3, LSR, LTBR, LTO1, LUC7L2, LUC7L3, LUZP1, LYAR, LYPD6, LYSET, LZIC, LZTR1, LZTS2, MACIR, MACO1, MACROH2A1, MADD, MAEA, MAFB, MAGEF1, MAGI3,
MAIP1, MALAT1, MALT1, MAML1, MAML3, MAN1A1, MAN1A2, MAN1B1, MAN2A1, MAN2C1, MANBAL, MANF, MAP10, MAP1LC3B, MAP2K1, MAP2K3, MAP2K4, MAP3K1, MAP3K11, MAP3K8, MAP4, MAPK1IP1L, MAPK6, MAPKAP1, MAPKAPK3,
MARCHF3, MARCHF6, MARCHF7, MARCKSL1, MARK3, MARS2, MARVELD1, MARVELD2, MAST4, MASTL, MAT2A, MAU2, MAVS, MAZ, MBD4, MBLAC1, MBLAC2, MBNL1, MBTPS1, MBTPS2, MCCC2, MCEE, MCL1, MCM2, MCM3AP,
MCM4, MCM7, MCMBP, MCPH1, MCU, MDC1, MDH1, MDH1B, MDH2, MDM2, MDM4, ME2, MECP2, MED1, MED17, MED21, MED22, MED23, MED26, MED28, MED4, MEF2A, MEF2D, MEIS1, MEMO1,
MEPCE, METAP1, METAP2, METRNL, METTL13, METTL17, METTL18, METTL23, METTL2A, METTL8, METTL9, MFSD11, MFSD12, MFSD8, MGAT2, MGAT4B, MGME1, MGMT, MIA2, MIA3, MIB1, MICALL2, MICU2, MIF, MIGA2,
MIIP, MINDY2, MINPP1, MIR1181, MIR1281, MIR1292, MIR141, MIR1469, MIR1538, MIR191, MIR200C, MIR2276, MIR3143, MIR3153, MIR3175, MIR3184, MIR3188, MIR3189, MIR3190, MIR3191, MIR3193, MIR3199-1, MIR3199-2, MIR320A, MIR345,
MIR3615, MIR3648-1, MIR3651, MIR3656, MIR3661, MIR3684, MIR3687-1, MIR3912, MIR3913-1, MIR3913-2, MIR3917, MIR3936HG, MIR3944, MIR423, MIR425, MIR4429, MIR4442, MIR4449, MIR4479, MIR4519, MIR4522, MIR4523, MIR4638, MIR4651, MIR4674,
MIR4678, MIR4683, MIR4733, MIR4741, MIR4754, MIR4757, MIR4784, MIR4795, MIR611, MIR618, MIR636, MIR659, MIR663A, MIRLET7I, MITD1, MKKS, MKNK2, MKRN1, MKRN2, MLF2, MLH1, MLLT10, MLLT11, MLPH, MMAA,
MMADHC, MMP17, MMS19, MNAT1, MOAP1, MOB1A, MOB4, MOCS2, MOCS3, MON2, MORC3, MORF4L2, MORN1, MOSPD1, MPC2, MPDU1, MPHOSPH10, MPLKIP, MPPE1, MPV17, MRFAP1, MRFAP1L1, MRI1, MRM2, MRM3,
MRNIP, MRPL1, MRPL15, MRPL16, MRPL18, MRPL20, MRPL21, MRPL22, MRPL27, MRPL3, MRPL30, MRPL32, MRPL35, MRPL36, MRPL38, MRPL39, MRPL40, MRPL42, MRPL44, MRPL48, MRPL49, MRPL51, MRPL57, MRPL58, MRPL9,
MRPS10, MRPS15, MRPS16, MRPS18C, MRPS2, MRPS24, MRPS26, MRPS27, MRPS28, MRPS30, MRPS34, MRPS5, MRPS6, MRPS7, MRPS9, MRTFA, MSANTD2, MSH3, MSL2, MSX2, MTA2, MTAP, MTCH1, MTCH2, MTCP1
